Structure: hindlimb nerve
Species: Mus musculus
Database: Alliance of Genome Resources curated wild-type expression
Identifier: EMAPA:37342
Parent terms: is a limb nerve; part of hindlimb
Aspect: anatomical structure

Genes expressed here (6):
- Stx1a (syntaxin 1A (brain)): (TS27, immunohistochemistry) PMID:27418600; (TS28, immunohistochemistry) PMID:27418600
- Stx1b (syntaxin 1B): (TS28, immunohistochemistry) PMID:27418600; (TS27, immunohistochemistry) PMID:27418600
- Nefm (neurofilament, medium polypeptide): (TS20, immunohistochemistry) PMID:20573699; (TS20, immunohistochemistry) PMID:9390514; 6 more
- Nefl (neurofilament, light polypeptide): (TS23, immunohistochemistry) PMID:23082226; (TS26, immunohistochemistry) PMID:23082226; 1 more
- Tuba4a (tubulin, alpha 4A): (TS20, immunohistochemistry) PMID:28555754; (TS21, immunohistochemistry) PMID:28555754
- Tubb3 (tubulin, beta 3 class III): (TS23, immunohistochemistry) PMID:23082226
